Organism: Rattus norvegicus
Source: miEAA, GO Annotations indirect mature

microRNAs (3):
rno-miR-130b-3p rno-miR-29a-3p rno-miR-542-3p

microRNA set: regulation of tumor necrosis factor-mediated signaling pathway (GO:0010803)
